Organism: Homo sapiens
Source: miEAA, NPInter precursor

microRNAs (1):
- hsa-mir-29c

microRNA set: TBRG4
